Organism: Homo sapiens
Source: miEAA, miRPathDB GO Biological process mature

microRNAs (18):
- hsa-miR-145-5p
- hsa-miR-18a-5p
- hsa-miR-200a-3p
- hsa-miR-203a-3p
- hsa-miR-22-3p
- hsa-miR-29b-3p
- hsa-miR-33b-5p
- hsa-miR-454-3p
- hsa-miR-548ae-3p
- hsa-miR-548ah-3p
- hsa-miR-548aj-3p
- hsa-miR-548am-3p
- hsa-miR-548aq-3p
- hsa-miR-548j-3p
- hsa-miR-548x-3p
- hsa-miR-663a
- hsa-miR-708-5p
- hsa-miR-9-5p

microRNA set: regulation of transcription initiation from RNA polymerase II promoter
